Curated Gene Ontology annotations of one organism
Evidence codes: IDA direct assay

carbohydrate binding (molecular function, GO:0030246)
- P81517 (Lectin alpha chain): enables, IDA PMID:10082964

Organism: Cratylia argentea
